# DDR-IN-1

Organism: Homo sapiens
Source: Probes & Drugs

Targets (4):
- DDR1 (discoidin domain receptor tyrosine kinase 1): inhibitor; biochemical pActivity 6.98; cellular pActivity 7.02
- DDR2 (discoidin domain receptor tyrosine kinase 2): inhibitor; biochemical pActivity 6.38
- MAPK14 (mitogen-activated protein kinase 14): inhibitor; biochemical pActivity 6.02
- MAPKAPK2 (MAPK activated protein kinase 2): inhibitor; biochemical pActivity 6.07
